MSN_206, allen brain
Homo sapiens, Human Reference Atlas ASCT+B tables

Located in: hippocampal gyrus (formation)
Organ: allen brain
References: Siletti, Kimberly et al. 2022. "Transcriptomic diversity of cell types across the adult human brain." bioRxiv. https://doi.org/10.1101/2022.10.12.511898; https://doi.org/10.1101/2022.10.12.511898

Gene markers (4):
- GLI3 (GLI family zinc finger 3)
- EBF1 (EBF transcription factor 1)
- CAV2-DT (CAV2 divergent transcript)
- RP11-640F22.1
